Relations of Homo sapiens BTG2 in curated interaction databases, through Pathway Commons

BTG2 interacts with AR (IntAct) [PMID 21172304]; BTRC (BioGRID) [PMID 22975506]; CCNB1 (BioGRID) [PMID 15788397]; CDK1 (BioGRID) [PMID 15788397]; CNOT1 (IntAct/BioGRID) [PMID 17353931]; CNOT6L (IntAct/BioGRID) [PMID 17353931]; CNOT7 (IntAct/BioGRID/HPRD) [PMID 9712883, 11136725, 25416956, 29395067, 32296183]; CNOT8 (IntAct/BioGRID/HPRD) [PMID 11136725, 25416956]; CUL1 (BioGRID) [PMID 22975506]; FBXL3 (BioGRID) [PMID 22975506]; FBXW11 (BioGRID) [PMID 22975506]; FBXW2 (BioGRID) [PMID 22975506]; HNRNPL (BioGRID) [PMID 28611215]; HOXB9 (BioGRID/HPRD) [PMID 10617598]; HOXC8 (BioGRID/HPRD) [PMID 10617598]; MAPK14 (BioGRID) [PMID 15788397]; MAPK3 (BioGRID) [PMID 15788397]; PICK1 (HPRD) [PMID 11237868]; PIN1 (BioGRID) [PMID 15788397]; POPDC2 (IntAct) [PMID 18337750]; PRKCA (BioGRID/HPRD) [PMID 11237868]; PRMT1 (BioGRID/HPRD) [PMID 8663146, 11856371, 16782888]; RIGI (BioGRID) [PMID 32513696]; SKP1 (BioGRID) [PMID 22975506]; SKP2 (BioGRID) [PMID 19615363, 22975506].
BTG2 interacts with SMAD1 (HPRD) [PMID 15542835]; SMAD9 (HPRD) [PMID 15542835]; SRA1 (BioGRID) [PMID 20398657]; TRIM6 (BioGRID) [PMID 31992359].